Disease: retinitis pigmentosa 67
Species: Xenopus tropicalis
Database: Alliance of Genome Resources disease annotations
Description: A retinitis pigmentosa that has material basis in mutation in the NEK2 gene on chromosome 1q32.
Identifier: DOID:0110359
Synonyms: NEK2-RELATED CONDITION; RP67
Parent terms: is a retinitis pigmentosa
Evidence codes: IEA electronic annotation

Associated genes (1):
- nek2 (NIMA related kinase 2): implicated via orthology, IEA based on NEK2 (Hsa)
